# MP_ABNORMAL_LUNG_MORPHOLOGY

Organism: Mus musculus
Source: MSigDB 2026.2.Mm, Mammalian Phenotype Ontology

any structural anomaly of the paired lobed visceral organs of respiration in the pulmonary cavity of the thorax where aeration of the blood normally occurs

Members (661):
Lyst Rel Lhx4 Nek6 Cic Smad9 Cited2 Cd14 Stat1 Atp7a Dbnl Hbegf Por Ppargc1a Pkd1l1 Tmem38b Nkx2-1 Phf14 Nr1h2 Pnpla2 Bcas1 Fendrr Tbc1d32 Snord50b Trip11
Cdo1 Top3b Tcf21 Hoxa5 Ncoa1 Shh Odad2 G3bp1 Igf1r Sirt1 Abca1 Flna Fbxw8 Meis1 Lipa Anp32b Adam17 Irx1 Lhcgr Aggf1 Trp53bp1 Socs2 Bloc1s6 Loxl1 Lrrtm2
Dchs1 Cep135 Pdpn Chchd7 Dync1li1 Col4a2 Pam Pitx2 Hat1 Hes1 Cxcr3 Cfap45 Cux1 Sulf2 Hpcal4 Tnni3 Myzap Mks1 Fgfr2 Thbd Tom1l2 Il17ra Prdm16 Hnrnpa3 Clic5
Clec7a Ctcf Tmem100 Stac3 Slc7a7 Gcn1 Clca1 Lamc1 Stk36 Ldha Hps1 Gpc3 Tab1 Cyp1a2 Ccdc40 Hspa5 Atp2a1 Nog Cyp27a1 Pot1a Cd59a Lfng Acvr2b Vegfa Krt1
Eprs1 Sc5d Ift25 Thy1 Sftpd Foxp2 Cox20 Cavin2 Grhl2 Psme4 Creb1 Relb Hmgn5 Bmper Nfib Adk Cmklr1 Sftpa1 Ecel1 Cldn18 Prdx6 Cilk1 Crhr1 Asah1 Aff4
Lefty1 Cftr Ank3 Zmynd11 Sh3pxd2a Ap1b1 Pdgfa Rc3h1 Tmem132a Neurod1 Hpse Man1a2 Tgfb2 Fgf23 Col3a1 Nmnat2 Ace2 Dnal1 Mymx Cysltr2 Lmo7 Fut8 Wnt7b Kras Sec24b
Egfr Tubb4b Adra2b Ifi27l2a Setd7 Atg101 Ascl1 Gskip Chd2 Dhcr7 Ada Invs Selenon Cyrib Pygo2 Lamp3 Rdh10 Spta1 Gucy1a1 Dlg1 Chtop Lpo Dync2h1 Ap3b1 Adnp2
Brd2 Gbe1 Mapk6 Mmachc Clstn3 Phip Dnaaf11 Zfp275 Foxf1 Dnai1 Aplnr Ifng Dynll1 Pdlim7 Lrp2 Cebpg Atp23 Hgsnat Rarb Atp2a2 Pura Fbxw15 Lrp4 Btbd7 Ccdc39
Plod3 Hikeshi Edn2 Slc2a10 Ciroz Ift140 Slc12a5 Msn Kif5a Wfdc2 Cebpa Foxc2 Ccn2 Tnrc6c Kcnq2 Syne1 Gak Notum Ptk7 Ccdc124 Lrrk2 Cdkn2c Grin1 Abca3 Bmal1
Fbxw5 Vamp5 Plat Il36g Cish Cav1 Csf2 Wdr11 Dennd1b Twist2 Ptger4 Dnaaf4 Rpgrip1l Wt1 Epha3 Fuz Pkd1 Col27a1 Myog Pbrm1 Efemp2 Srsf5 Spag17 Sp6 Hyal3
Morf4l1 Trim9 Psen1 Crebbp Igf1 Pik3cd Ntf3 Hey2 Cox4i2 Gata1 Fam20a Ssr3 Epas1 Wwtr1 Tmem241 Bid Mapk8ip3 Vsir Wnt5a Sav1 Loxl3 Csrp3 Vangl2 Foxm1 Hif3a
Hs6st1 Wdr35 Abca12 Zfand5 Adamts18 Rspo2 Hyal1 Fbxw7 Arpin Hectd3 Nabp2 Agrn Nisch Sufu Rnf213 Rnf34 Sstr4 Dock1 Cplane1 Slc32a1 Wbp11 Hmgb1 Nedd4l Lman2l Nos2
Fzd3 Il13 Ptpn6 Cela1 Trp53 Fstl1 Errfi1 Robo1 Grem1 Ep300 Csf2ra Zic3 Adamts10 Acan Zfpm2 Zswim8 Lpcat1 Scn5a Itga3 Hopx Hook3 Mycn Dagla Megf8 Tbc1d25
Trex1 Tyro3 Flvcr2 Oga Kdm6a Clrn1 Mns1 Sftpc Tmtc3 Gys1 Lrrc56 Tk1 Dram1 Borcs5 Scnn1g Speg Egr1 Itgb6 Zfp148 Ret Tshz3 Nodal Polb Rab38 Pthlh
Vip Nos3 Xrcc2 Dand5 Mir155 Meg3 Frem2 Apbb2 Scrib Cyld Dkc1 Slc29a3 Lox Gli3 Socs1 Mus81 Fbln5 Gata4 Stk40 Stk11 Psen2 Foxh1 Ackr3 Siglec1 Rxfp1
Bmpr2 Mex3c Itga8 Mcrip1 Carm1 Tnfsf11 Fen1 Mgrn1 Vamp4 Id1 Frem1 Dnaaf3 Zmynd10 Pdcd6ip Mnx1 Pth1r Cav2 Alox8 Sumo1 Traf4 Crh Ids Mosmo Atxn1l Dok7
Drc1 Cdk13 Klf3 Esr2 Celsr1 Emb Nox4 Mecom Adamtsl2 Rcn3 Rap1gds1 Ltb Tomm5 B9d2 Pla2g15 Fxr1 Tgfb3 Mtg1 Dnah5 Pdgfra Nwd1 Kcnd1 Tulp4 Ptges3 Cby1
Tns3 Celsr3 Dnah11 Slc27a4 Tgfb1 Tmem116 Igf2r Morc2a Fam20b Fgf9 Pierce1 Hells Ccdc33 Pkd2 Fgf10 Pax3 Cavin1 Fbn1 Dedd Sgpl1 Sharpin Pik3cb Ahr Upk1a Slc23a2
Atmin Hck Fubp1 Adcy9 Tie1 Daw1 Meak7 Inpp5d Tlr4 Prrx1 Wnt2 Dusp14 Dpp4 Dusp1 Cpb2 Smpd3 Nol3 Pecam1 Sp3 1700067K01Rik Grb10 Spp1 Ptk2 Ror2 Lyz2
Gad1 Mgp Pald1 Apoe Cers1 Fgf18 Ano1 Ptgs2 Ltbp4 Sinhcaf Sftpb Prop1 Dmrt2 Plxnd1 Lmna Hhip Eln Pdcd1 Crb3 Kl Mtap Nkx2-9 Ighmbp2 Npc1 Cplane2
Lrrc8a Med1 Atf2 Ift74 Ezh2 Adipoq Bag5 Mrap Mmp2 Otub1 Dspp Gpr4 Osr1 Adgra2 Slc23a3 Kmt5b Slc5a3 Kdm6b Slc35c1 Rgn Abcg1 Parp6 Spin4 Cbs Plau
Hdnr Hprt1 Fras1 Mpz Runx3 Thoc6 Erg Mfap4 Odad4 Usp38 Gpi1 Bclaf1 S100a1 Ola1 Fgfr3 Nhsl1 Tert Zic2 Entpd1 Tnf Plvap Thbs1 Akap12 Impact Twsg1
Nfe2l2 Atr Cdk10 Padi6 Adamts2 Raly Trps1 Greb1l Or1e21 Rgs16 Lama5 Rassf9 Esr1 Ctsa Bag3 Slit3 Rbm7 Ndst1 Bag6 Foxj1 Pikfyve Th Mark2 Nek8 Anks6
Dppa4 Zfp521 Ncf1 Cfap53 Klhl6 Plg Nr3c1 Nubp1 Zfp451 Lmnb1 Adm2 Raf1 Npas3 Hlx Samd1 Sox11 Ecsit Dnm1l Kdm1a Pbx1 Adgrf5 Adora2a Madd Clec1b B4galt1
Mmp14 Lpl 1700016L21Rik Bmp5 Glce Sting1 Copa Snord50a Dph1 Klf2 Kcnq1ot1 Kif7 Runx2 Syk Bpnt2 Fat4 Tfap2b Hspb8 Kcnab3 Snx5 Csf2rb Plagl1 E2f3 Pskh1 Pcnt
Npc2 Il4ra Ift88 Golga2 Neu4 H13 Gyg1 Timp3 Unk Hsd11b1 Pcsk6 Gli2 Kcnj13 Nat8f5 Btbd18 Ctsk Slc38a2 Cxcr4 Abcb11 Pkdcc Serpine1 Mmp21 Git1 Tlr2 Ptpn22
Thoc2 Ift27 Rc3h2 Cfc1 Fbln1 Smpd1 Ror1 Safb Pcsk5 Col2a1 Xdh

Exact source: MP:0001175
